Organism: Homo sapiens
Source: Enrichr library UK Biobank GWAS v1
Set type: genes mapped to variants associated with a trait
Resource: https://www.ukbiobank.ac.uk/tag/gwas/

Genes (74):
ADGRV1, AKAP12, ANKRD11, APBA2, AREG, ARL15, ASIP, BNC2, CBFA2T2, CCER1, CCND2, CDKAL1, CFAP299, CNBD2, COMT, CPNE1, CREB5, EDN3, EPB41L1, EPHA4, ERRFI1, EZR, FGF5, FOSL2, FRAS1,
GAB2, GOLGA8M, GRM5, HERC2, HOXC13, IL16, IRF4, KITLG, LHX2, MIDN, MKLN1, MMP24, MROH8, NCOA6, NMT1, NPLOC4, OCA2, PDE6G, PHF20, PIGU, PRR15L, RAB5IF, RALY, RBBP5, SKAP1,
SLAIN1, SLC24A4, SLC45A2, SLC49A4, SNTA1, SP2, SUN5, SYTL3, TBCD, THNSL2, TMTC3, TPCN2, TRIM49C, TRPC4AP, TRPS1, TSPAN10, TUBB3, TYR, TYRP1, UQCC1, ZBTB38, ZC3H11D, ZMIZ1, ZNF831

Gene set: Light brown hair 1747 3
